# cerebellum development

Organism: Bos taurus
Source: Gene Ontology annotations
Aspect: biological process
Evidence codes: IEA electronic annotation; ISS sequence or structural similarity

The process whose specific outcome is the progression of the cerebellum over time, from its formation to the mature structure. The cerebellum is the portion of the brain in the back of the head between the cerebrum and the pons. In mice, the cerebellum controls balance for walking and standing, modulates the force and range of movement and is involved in the learning of motor skills.

Genes annotated directly (2):
- GPR161 (G protein-coupled receptor 161): involved in, ISS
- FAIM2 (Fas apoptotic inhibitory molecule 2): involved in, IEA; ISS

Genes annotated directly: involved in, IEA (8):
EN1, WNT1, PDSS2, TTBK2, NEUROD1, FOXC1, CEND1, PTF1A

Further genes annotated to more specific terms (15):
CBLN1, CLP1, DLL1, GRID2, HSPA5, KIF14, NEUROD2, PROX1, SEZ6, SEZ6L, SEZ6L2, TRNP1, TUBA1A, UQCRQ, ZNF365

Identifier: GO:0021549
Parent terms: is a animal gross anatomical part developmental process; part of metencephalon development
Child terms with annotated genes: cerebellum morphogenesis (11); cerebellar cortex development (17)
